Gloydius brevicauda: curated Gene Ontology annotations
Source: UniProt-GOA
Evidence codes: EXP inferred from experiment; IDA direct assay; ISS sequence or structural similarity

positive regulation of blood coagulation (biological process, GO:0030194)
- P85109 (Thrombin-like enzyme kangshuanmei): involved in, IDA PMID:11491462

5'-nucleotidase activity (molecular function, GO:0008253)
- B6EWW8 (Snake venom 5'-nucleotidase): enables, ISS

glutamyl aminopeptidase activity (molecular function, GO:0004230)
- A5HUI5 (Aminopeptidase A): enables, EXP PMID:17383704

serine-type endopeptidase activity (molecular function, GO:0004252)
- P85109: enables, IDA PMID:11491462

extracellular region (cellular component, GO:0005576)
- Q9YI19 (Zinc metalloproteinase/disintegrin): located in, EXP PMID:9880798
- P85109: located in, IDA PMID:11491462; located in, EXP PMID:16908038

membrane (cellular component, GO:0016020)
- B6EWW8: located in, ISS

plasma membrane (cellular component, GO:0005886)
- A5HUI5: located in, ISS
